Curated Gene Ontology annotations of one organism
Evidence codes: IDA direct assay

opioid peptide activity (molecular function, GO:0001515)
- P84814 (Opioid peptide): enables, IDA PMID:15752574

regulation of sensory perception of pain (biological process, GO:0051930)
- P84814: involved in, IDA PMID:15752574

Organism: Amblyomma testudinarium
